# Tyrphostin 8

Organism: Homo sapiens
Source: Probes & Drugs

Targets (5):
- KMT2A (lysine methyltransferase 2A): biochemical pActivity 4.4
- FFP: biochemical pActivity 4.65
- MEN1 (menin 1): biochemical pActivity 4.4
- CISD1 (CDGSH iron sulfur domain 1): biochemical pActivity 6.43
- RORC (RAR related orphan receptor C): biochemical pActivity 4.6
